Gene set: Varicose veins
Species: Homo sapiens
Database: Enrichr library Jensen DISEASES
Set type: genes associated with a disease
Resource: http://diseases.jensenlab.org/

Genes (16):
- SYMPK (symplekin scaffold protein)
- BLOC1S2 (biogenesis of lysosomal organelles complex 1 subunit 2)
- AFP (alpha fetoprotein)
- SLC4A8 (solute carrier family 4 member 8)
- RAB3D (RAB3D, member RAS oncogene family)
- FOXC2 (forkhead box C2)
- EVL (Enah/Vasp-like)
- RASA1 (RAS p21 protein activator 1)
- SST (somatostatin)
- ATP12A (ATPase H+/K+ transporting non-gastric alpha2 subunit)
- PARVA (parvin alpha)
- KANTR (KANTR integral membrane protein)
- GLTP (glycolipid transfer protein)
- SERPINC1 (serpin family C member 1)
- F2 (coagulation factor II, thrombin)
- ALB (albumin)
